# ISWI-type complex (GO:0031010)

Organism: Mus musculus
Source: miEAA, GO Annotations indirect mature

microRNAs (8):
mmu-miR-9-5p, mmu-miR-338-5p, mmu-miR-669f-3p, mmu-miR-381-3p, mmu-miR-758-3p, mmu-miR-466l-3p, mmu-miR-539-3p, mmu-miR-99a-5p
